# FGFR4-IN-8B

Organism: Homo sapiens
Source: Probes & Drugs

Targets (5):
- FGFR4 (fibroblast growth factor receptor 4): inhibitor; biochemical pActivity 9.3; cellular pActivity 7.79
- FGFR3 (fibroblast growth factor receptor 3): cellular pActivity 5.85
- FGFR2 (fibroblast growth factor receptor 2): biochemical pActivity 6.31; cellular pActivity 5.89
- FGFR1 (fibroblast growth factor receptor 1): biochemical pActivity 5.36; cellular pActivity 6.17
- RPS6KB2 (ribosomal protein S6 kinase B2): biochemical pActivity 7.74
